intestinal epithelium
Mus musculus, TISSUES (Jensen lab), knowledge channel; confidence from 1 to 5

The endodermally-derived epithelium of the intestine varies considerably, but the absorptive epithelium of small intestine is usually implied.

Identifier: BTO:0000781
Parent terms: is a epithelium; part of intestine
Child terms with annotated genes: colonic epithelium (1)
Aspect: BrendaTissueOBO

Genes annotated directly (1):
- Icos (inducible T cell co-stimulator): confidence 4, UniProtKB-RC

Further genes annotated to more specific terms (1):
- Gpa33 (glycoprotein A33 transmembrane)
